Oligosaccharide Catabolic Process (GO:0009313)
Homo sapiens, Enrichr library GO Biological Process 2026

Set type: genes annotated to a Gene Ontology biological process
Resource: http://www.geneontology.org/

Genes (9):
- MANBA (mannosidase beta)
- NEU2 (neuraminidase 2)
- MAN2C1 (mannosidase alpha class 2C member 1)
- NEU1 (neuraminidase 1)
- MAN2B2 (mannosidase alpha class 2B member 2)
- NEU4 (neuraminidase 4)
- GBA3 (glucosylceramidase beta 3 (gene/pseudogene))
- CTBS (chitobiase)
- NEU3 (neuraminidase 3)
